Compound: BETAMETHASONE DIPROPIONATE
Species: Homo sapiens
Database: DSigDB
Evidence: PubChem bioassay activity

Targets (5):
- AR (androgen receptor): Potency 0.0338 uM; Ratio Potency (uM) 0.0401477 uM; Potency 23.9145 uM
- CYP19A1 (cytochrome P450 family 19 subfamily A member 1): Potency 3.7578 uM
- ESR1 (estrogen receptor 1): Ratio Potency (uM) 0.00326676 uM; Potency 23.9145 uM
- NR3C1 (nuclear receptor subfamily 3 group C member 1): Ratio Potency (uM) 0.00312844 uM
- TDP1 (tyrosyl-DNA phosphodiesterase 1): Potency 14.9631 uM
